Organism: Homo sapiens
Source: Enrichr library Rummagene signatures
Set type: gene sets mined from supplementary tables of open-access papers
Resource: https://rummagene.com/

Labelled down (321):
ACBD6, ADGRA3, AMER1, AMMECR1, ANKLE1, AP1AR, AP3S2, ARID2, ARID3B, ARL1, ARL14, ARL14EP, ARMC5, ATF5, ATG13, AURKA, AZIN1, BAIAP2L1, BCAT1, BCL7A, BCR, BNIP3, BRD2, BRD4, BSDC1,
BTG3, BUD31, BYSL, CANT1, CBLL1, CBLL2, CCNJL, CD55, CDC37, CDCA7L, CDK12, CDK8, CENPO, CENPU, CEP83, CFAP251, CHAF1A, CHEK1, CLOCK, CNNM3, CNOT1, CNOT9, COL12A1, CTC1, CXCL16,
CYB5A, DBF4, DCLRE1A, DDHD1, DDRGK1, DDX20, DDX21, DDX31, DDX39B, DDX47, DHPS, DHRS13, DHX30, DMBT1, DNAJB2, DNAJC10, DOT1L, DUS4L, DUSP8, DUT, DXO, ECT2, EED, EFTUD2, EHD1,
EIF1, EIF5A, EIF5AL1, ELL2, ENAH, EPB41, EPCAM, EPHA2, EPS8, EREG, FAM89B, FARSA, FASTKD5, FDPS, FOXA1, G3BP1, GABPB1, GATAD2A, GCFC2, GCLC, GGA1, GGCT, GLRX5, GORASP2, GOT2,
GPATCH4, GPR176, GTPBP4, H1-5, H2AC20, H2AC7, H2BC13, H2BC5, H3C13, H3C14, H3C15, H3C2, H4C1, H4C11, H4C12, H4C13, H4C14, H4C15, H4C16, H4C2, H4C3, H4C4, H4C5, H4C6, H4C8,
H4C9, HACD2, HNRNPC, HNRNPCL1, HNRNPCL2, HNRNPCL4, HNRNPR, HNRNPU, HS6ST2, HSPD1, HSPE1, HYPK, IL6, IMP4, IQCC, JMJD4, JUN, JUND, KDM6B, KIF2C, KIF9, KLHL18, KLHL21, KLHL5, LGALSL,
LMNB2, LSG1, LSR, LYRM4, LZIC, MAFF, MAFK, MAPKAP1, MARCKSL1, MASTL, MAZ, MB21D2, MBOAT7, MBP, MCCC2, MED20, MEPCE, METTL2A, METTL2B, MKI67, MLLT6, MREG, MTFP1, NAA25, NAF1,
NBDY, NDUFAF8, NEU1, NFKB1, NFKBIZ, NFXL1, NGRN, NHS, NIPA1, NOC3L, NOCT, NOLC1, NOP9, NOTCH2, NR1D2, NR2C2AP, NRARP, NSA2, NSUN2, NUDT15, NUP153, PAICS, PAM, PBX2, PDAP1,
PDCD2L, PDCD5, PER1, PFAS, PFKM, PIGA, PIM3, PITPNB, PKP4, POC5, POLR2I, POMK, PPP1R15A, PPP1R15B, PPP2R2A, PPP5C, PPTC7, PRDX4, PRPF3, PRSS8, PSMA4, PSMD13, PTGS2, PTPN11, PTPN3,
QTRT2, RABEPK, RARS1, RBBP4, RBM17, RBM27, RCC1, RCHY1, RFXANK, RGS2, RINT1, RIOK1, RMP64, RNF126, RPL13A, RPL23A, RPL6, RPS19, RPS27A, RPS5, RPS7, RSL1D1, RUVBL2, SACK1B, SACK1G,
SAMD10, SEC23B, SEH1L, SELENOT, SEPSECS, SIPA1L1, SLC16A1, SLC1A5, SLC25A26, SLC35H1, SLC36A4, SLC3A2, SLC43A3, SMG9, SMS, SMURF1, SNAP23, SNRPE, SOCS2, SPEN, SREBF2, SRPK1, SRSF2, STARD10, SURF6,
TAF1D, TAF8, TBK1, TBL1X, TBL1Y, TFDP1, TFDP3, TGFB2, TGFBRAP1, TINAGL1, TM7SF2, TMEM120B, TMEM126A, TMEM14B, TMEM14C, TMEM14DP, TMEM14EP, TMEM248, TPD52L1, TRAF4, TRIB3, TRMT61A, TTLL12, UBA5, UMPS,
UPF2, UPF3B, UPP1, USP7, VDAC3, WAC, WDR4, WDR45B, WDR73, WDR75, XPO1, YARS2, YEATS4, ZBED6, ZBTB21, ZDHHC18, ZFAND3, ZKSCAN8, ZNF24, ZNF740, ZNRD2

Gene list: PMC10319845-mmc4.xlsx-149 NFKB Pos siEdown-NFKB siE Down
Study: PMC10319845
